# antigen processing and presentation of peptide or polysaccharide antigen via mhc class ii

Organism: Homo sapiens
Source: Harmonizome dataset GO Biological Process Annotations
Set type: biological process
Association: gene-biological process associations from curated gene annotations
Measurement: association by literature curation

The process in which an antigen-presenting cell expresses antigen (peptide or polysaccharide) on its cell surface in association with an MHC class II protein complex. (Gene Ontology, GO_0002504)

Genes (93):
KIF2B KIF4A HLA-DQB1 AP2A1 LGMN UNC93B1 KIF4B KIF3C AP2B1 AP1G1 DNM2 DYNC1I2 TRAF6 SEC13 CTSE CTSS CENPE ARF1 KIF3A DYNC2LI1 HLA-DMB KIF22 AP1S2 MARCHF1 HLA-DRA
SEC31A CD74 IFI30 KIFAP3 DCTN6 KIF3B SEC24B CLTA AP2M1 DYNC2H1 RAB7A FCER1G DCTN5 SEC23A DYNLL1 DYNC1LI2 HLA-DQA2 RILP CANX DCTN2 CTSL AP2S1 KIF11 KLC1 HLA-DOB
CTSF KIF2A HLA-DRB4 KIF18A DYNC1H1 RACGAP1 HLA-DPB1 AP1S3 SH3GL2 AP2A2 ACTR1B CTSD HLA-DRB1 SEC24A AP1M1 DCTN4 HLA-DOA HLA-DRB5 HLA-DPA1 AP1S1 DCTN1 SAR1B HLA-DRB3 AP1B1 MARCHF8
KIF15 ACTR1A DYNC1I1 OSBPL1A AP1M2 KIF5A SEC24D KIF23 DYNLL2 KIF26A KLC2 DCTN3 CTSV SEC24C KIF2C HLA-DQB2 SPTBN2 CLTC

Link: http://amigo.geneontology.org/amigo/term/GO:0002504
